muscle cell of abdominal 1 lateral transverse muscle 3
Drosophila melanogaster, FlyBase phenotype annotations (phenotypic class, or the anatomical structure affected)

Any muscle cell (FBbt:00005074) that is part of some abdominal 1 lateral transverse muscle 3 (FBbt:00058497).

Identifier: FBbt:00000677
Synonyms: A1 LT3 cell
Parent terms: is a muscle cell of A1-7 lateral transverse muscle 3; is a abdominal 1 lateral transverse muscle cell; part of abdominal 1 lateral transverse muscle 3

Genes whose perturbation gives this phenotype (3):
- Dr (Drop): Dr<Δ68> PMID:9486795
- drl (derailed): drl<R343> PMID:8787750; drl<R300> PMID:8787750
- insc (inscuteable): insc<P8> PMID:7615665; insc<8> PMID:9428422
